# methyltransferase activity

Organism: Pseudomonas aeruginosa PAO1
Source: Gene Ontology annotations
Aspect: molecular function
Evidence codes: IBA biological aspect of ancestor; IDA direct assay; IEA electronic annotation; ISS sequence or structural similarity

Catalysis of the transfer of a methyl group to an acceptor molecule.

Genes annotated directly (7):
- PA0510 (uroporphyrin-III C-methyltransferase): enables, IDA PMID:19754882; IEA
- PA4178 (hypothetical protein): enables, IDA PMID:26677219
- PA4379 (hypothetical protein): enables, IDA PMID:28263305; IBA
- PA4790 (hypothetical protein): enables, IEA; IBA
- PA5457 (hypothetical protein): enables, IBA; ISS PMID:23341552
- PA5459 (hypothetical protein): enables, IBA; IEA; ISS PMID:23341552
- rrmA (rRNA methyltransferase): enables, IEA; IBA

Genes annotated directly: enables, IBA; IEA (8):
- PA0503 (biotin synthesis protein BioC)
- PA2650 (hypothetical protein)
- PA0558 (hypothetical protein)
- PA3119 (hypothetical protein)
- PA1814 (hypothetical protein)
- pmtA (phospholipid methyltransferase)
- PA0547 (transcriptional regulator)
- PA4800 (hypothetical protein)

Genes annotated directly: enables, IEA (38):
ada, cbiD, cobA, cobI, cobJ, cobL, cobM, cysG, ftsJ, hemK, PA0017, PA0354, PA0370, PA0419, PA1407, PA1563, PA1678, PA1860, PA2036, PA2179, PA2679, PA2735, PA3048, PA3456, PA3596,
PA3840, PA3882, PA4004, PA4009, PA4420, PA4422, PA4617, PA4627, PA4936, PA5071, PA5127, phzM, ubiE

Genes annotated directly: enables, IBA (9):
- PA0389 (hypothetical protein)
- PA0774 (tRNA (mo5U34)-methyltransferase)
- PA0775 (tRNA (cmo5U34)-methyltransferase)
- PA1088 (hypothetical protein)
- PA2034 (hypothetical protein)
- PA2088 (hypothetical protein)
- PA2454 (hypothetical protein)
- PA5115 (hypothetical protein)
- ubiG (ubiquinone biosynthesis O-methyltransferase)

Further genes annotated to more specific terms (30):
PA1200, thyA, trmB, PA5019, ogt, prmA, bdlA, PA1402, PA3680, trmD, PA3348, pilK, PA5546, ksgA, metH, PA3817, pcm, PA0175, wspC, PA1930, PA3806, rlmD, PA3388, PA1839, tpm,
PA2564, pilD, rsmG, trmA, metE

Identifier: GO:0008168
Parent terms: is a transferase activity, transferring one-carbon groups
Child terms with annotated genes: C-methyltransferase activity (9); N-methyltransferase activity (18); O-methyltransferase activity (13); S-methyltransferase activity (6); RNA methyltransferase activity (30); protein methyltransferase activity (15); S-adenosylmethionine-dependent methyltransferase activity (62); DNA-methyltransferase activity (1); 5,10-methylenetetrahydrofolate-dependent methyltransferase activity (1); demethylmenaquinone methyltransferase activity (1); cobalt-precorrin-5B C1-methyltransferase activity (1); malonyl-CoA methyltransferase activity (1); 5-methyl-phenazine-1-carboxylate N-methyltransferase activity (1); 2-polyprenyl-6-hydroxyphenol methylase activity (1)
